Organism: Drosophila melanogaster
Source: FlyEnrichr library GO Biological Process GeneRIF Predicted zscore
Set type: genes predicted for the term from their co-expression with genes already linked to it

Genes (88):
Nmdar1, sick, sano, pyd, kkv, syd, cac, eyg, Letm1, ds, bab2, Sp1, tutl, pk, B-H1, Fife, Cirl, Sema2b, Dad, ss, nompC, salr, fj, Cad99C, beta-Spec,
uif, siz, dnr1, PKD, crb, Cad96Ca, hbs, ed, vari, hid, Nrx-IV, knk, stan, Nrg, sas, unc79, Khc-73, fng, ft, CanA1, qvr, mirr, Gli, hth, Toll-7,
Mhcl, bowl, fz2, sdt, unc80, rg, sky, EndoA, sli, RhoGAP100F, grh, na, ogre, Fas3, shf, zip, oc, hh, sgg, GEFmeso, GluClalpha, sinu, Piezo, hppy, drl,
dally, rn, noc, RyR, NaCP60E, elB, Dll, Asx, esn, Ca-alpha1D, ab, rols, so

Gene list: fasciculation of motor neuron axon (GO:0097156)
